# negative regulation of interleukin-1 beta production (GO:0032691)

Organism: Mus musculus
Source: miEAA, GO Annotations indirect mature

microRNAs (59):
- mmu-miR-130a-3p
- mmu-miR-484
- mmu-miR-3473c
- mmu-miR-675-3p
- mmu-miR-19b-3p
- mmu-miR-669c-3p
- mmu-miR-29a-3p
- mmu-miR-297a-5p
- mmu-miR-466q
- mmu-miR-15a-5p
- mmu-miR-126a-5p
- mmu-miR-29b-3p
- mmu-miR-126a-3p
- mmu-miR-3097-3p
- mmu-miR-712-5p
- mmu-miR-346-3p
- mmu-miR-362-3p
- mmu-miR-532-3p
- mmu-miR-873a-5p
- mmu-miR-136-5p
- mmu-miR-3090-5p
- mmu-miR-19a-3p
- mmu-miR-1a-3p
- mmu-miR-494-3p
- mmu-miR-362-5p
- mmu-miR-5119
- mmu-miR-7a-5p
- mmu-miR-130b-3p
- mmu-miR-297c-5p
- mmu-miR-672-3p
- mmu-miR-1933-3p
- mmu-miR-181a-5p
- mmu-miR-301b-3p
- mmu-miR-133a-3p
- mmu-miR-148b-3p
- mmu-miR-34a-5p
- mmu-miR-3470a
- mmu-miR-23a-3p
- mmu-miR-3065-5p
- mmu-miR-434-3p
- mmu-miR-297b-5p
- mmu-miR-18a-5p
- mmu-miR-128-3p
- mmu-miR-3473d
- mmu-miR-301a-3p
- mmu-miR-9-5p
- mmu-miR-717
- mmu-miR-24-3p
- mmu-miR-329-3p
- mmu-miR-148a-3p
- mmu-miR-674-5p
- mmu-miR-124-3p
- mmu-miR-181b-5p
- mmu-miR-466i-3p
- mmu-miR-27a-5p
- mmu-miR-467f
- mmu-miR-1903
- mmu-miR-152-3p
- mmu-miR-466f-3p
